# positive regulation of astrocyte activation (GO:0061890)

Organism: Rattus norvegicus
Source: miEAA, GO Annotations indirect mature

microRNAs (1):
- rno-miR-34a-3p
